GO term: apicolateral plasma membrane
Species: Canis lupus familiaris
Database: Gene Ontology annotations
Description: The apical end of the lateral plasma membrane of epithelial cells.
Identifier: GO:0016327
Synonyms: apical lateral plasma membrane
Parent terms: is a plasma membrane region
Aspect: cellular component
Evidence codes: IBA biological aspect of ancestor; IEA electronic annotation

Genes annotated directly (1):
- MTCL1 (microtubule crosslinking factor 1): is active in, IBA | located in, IEA

Genes annotated directly: located in, IEA (11):
CXADR, CLDN3, CLDN6, CLDN7, CRB2, MPDZ, CLDN5, CTNNB1, FZD6, OCLN, PALM
